CWC22
Homo sapiens, Enrichr library huMAP

Set type: proteins that physically interact with the named protein or belong to its complex
Resource: http://proteincomplexes.org/

Genes (9):
ACIN1, DDX46, LOC102724594, PNN, RNPS1, SRRM2, SRSF1, SRSF2, SRSF7
